regulation of heparan sulfate proteoglycan biosynthetic process (GO:0010908)
Homo sapiens, miEAA, GO Annotations indirect mature

microRNAs (9):
- hsa-miR-15a-5p
- hsa-miR-15b-3p
- hsa-miR-15b-5p
- hsa-miR-16-5p
- hsa-miR-195-5p
- hsa-miR-205-5p
- hsa-miR-4793-5p
- hsa-miR-5196-3p
- hsa-miR-615-3p
